Organism: Saccharomyces cerevisiae
Source: ChIP-Atlas target genes
Method: ChIP-seq peaks within 1 kb of the transcription start site, averaged over public experiments; at most 1,000 genes are listed

Genes ranked by mean peak score (272):
YNR077C, YFL068W, YER190C-B, YCR108C, YOL166W-A, YLR162W, YLR161W, YLR159W, YLR156W, RRT15, NPL3, CYM1, YPR202W, YHL049C, YFL064C, YBL111C, YML133C, YJL047C-A, UBX6, YER189W, YHR218W, YLR159C-A, YLR157C-C, YLR156C-A, YLR154C-H,
PTR3, CDC14, RPS13, AIM7, RPL21A, ROT2, OM14, RPL18A, YER138W-A, YRF1-8, YRF1-7, YRF1-6, YRF1-5, YRF1-3, YRF1-1, ECM11, YPR158C-C, YPR137C-A, YPL257W-B, YPL257W-A, YOL103W-B, YOL103W-A, YML040W, YML039W, YLR256W-A,
YLR227W-A, YLR157C-B, YLR157C-A, YJR027W, YJR026W, YGR038C-A, YGR027W-A, YER138C, YER137C-A, YDR365W-A, YDR261C-D, YDR261C-C, YAR010C, HIT1, YOR192C-C, YIL060W, SNP1, YFR018C, FAB1, YMR247W-A, YML054C-A, RKR1, SDH9, YOR192C-B, YDR034C-D,
YDR034C-C, YEL075C, PRP8, TPO1, YKR041W, DCD1, CRP1, MET17, YGL204C, RHB1, RBP95, CBC2, SET4, CRM1, SOP4, RPS14B, GLC7, YLR462W, RPL32, ROX3, YNK1, YGR161W-A, YFL002W-B, YDR261W-A, YDR210W-B,
YLR410W-B, YLR410W-A, YGR161W-B, YFL002W-A, YCL020W, YCL019W, YDR261W-B, HRI1, YDR210W-A, TIM10, PBI1, IGD1, MSH4, CPP2, RPL21B, YCL021W-A, YOR192C-A, YLL066W-B, PEX27, YDR170W-A, SEC7, LEU2, IMD2, RPL37A, RPL8A,
RPL7A, PRM8, ERV14, ISD11, YAT1, TOS4, EMG1, CTR3, TRM11, MSI1, HRP1, HSP42, RPS9A, MOT1, NAB2, YGL188C-A, RPS26A, KEX1, ARO8, YBL028C, RPS22B, RPL19B, MMS2, MF(ALPHA)2, MIT1,
AAR2, YPL060C-A, YJL114W, YJL113W, YHL009W-B, YHL009W-A, YGL262W, YGL260W, PAU9, PAU13, PAU11, YHL015W-A, RPS20, RPS12, RPL17A, UIP3, RPL9B, PAU2, YGK3, UGO1, RPS29A, RPL43A, RPL36B, RPL27B, RPL25,
RPL23A, PUF2, EST3, YIL092W, YGR067C, RSM25, RPL33A, RPL2A, YPR158W-A, YOR142W-A, YMR051C, YML045W-A, YGR161C-C, YGR038C-B, YER159C-A, YDR316W-A, YDR098C-B, YDR098C-A, YBR012W-A, GCD6, YPL199C, RPS26B, RPL7B, NUP192, YMR046C,
YMR045C, YBL005W-B, YBL005W-A, PMU1, PGM2, PGM1, KAE1, FES1, YFL067W, PRX1, KIP1, RPS1A, RPS11A, RPL10, FMP25, BUD20, YGR109W-B, YGR109W-A, CLB6, YPR137C-B, YLR227W-B, YJR028W, YLR464W, YEL076C-A, YEL076C,
PRM7, BSC1, YHR219W, RPS27A, RPL22A, RPL1B, RPL1A, RPL12B, MRM2, YNL054W-B, YNL054W-A, YIL082W-A, YBL113C, YBL112C, POR1, PAU12, CAB2, YHR054C, UTP20, CUP1-2, CUP1-1, YSF3, YMR050C, YER160C, VPS73,
THO2, SRV2, SER1, RPS8B, RPS3, RPS30B, RPS24A, RPL28, RPL27A, FYV12, AST2, RPL18B, YFL066C, EOS1, SPF1, RPS27B, OLA1, ECM12, TIM21, RPL37B, RPL26B, PLM2

Factor: TAF10 (Taf10p)
